Organism: Homo sapiens
Source: Enrichr library Rummagene transcription factors
Set type: gene sets mined from supplementary tables of open-access papers
Resource: https://rummagene.com/

Genes (590):
A1BG, A4GALT, AASDHPPT, ABO, ACAN, ACE, ACP1, ACP6, ACVRL1, ADAM23, ADAMTSL1, ADAMTSL2, ADGRE2, ADGRE5, ADH1A, ADH1B, ADH1C, ADH5, AGER, AGFG1, AGRN, AGRP, AIF1, AK2, AMY1A,
AMY1B, AMY1C, AMY2A, AMY2B, ANGPTL1, ANGPTL3, ANPEP, ANXA11, ANXA2, ANXA2P2, ANXA4, ANXA7, AOC1, AP1G2, APOC3, APOF, APOH, APOL1, APOL2, APOL3, APOL4, APP, ARHGAP45, AS3MT, ASAH2,
ASIP, ASPN, ATF6B, ATP1B2, ATRN, BCAM, BCAT2, BDH2, BIN1, BLVRB, BPI, C1QC, C1QL1, C1QTNF5, C1S, C2, C3, C7, C9, CA1, CA11, CA13, CACNA2D3, CACYBP, CADM2,
CALCA, CALCOCO2, CAPN2, CASP3, CBL, CBLN4, CBR1, CCDC126, CCDC134, CCL17, CCL19, CCL21, CCL22, CCL5, CCN4, CD109, CD14, CD200, CD200R1, CD200R1L, CD274, CD33, CD46, CD55, CD59,
CD68, CDON, CFH, CFI, CHGA, CHIT1, CHKB, CHL1, CHMP2A, CHMP2B, CHRDL2, CHST12, CHST15, CHST4, CLEC11A, CLEC1B, CLEC3B, CLIC4, CLMP, CLPS, CLSTN1, CNRIP1, CNTFR, COL18A1, COL2A1,
COL6A2, COL9A1, COLEC10, COLEC11, COLEC12, COLGALT1, COMP, CPB2, CPNE1, CPXM1, CR1, CR1L, CRABP2, CREB3L4, CRELD1, CRHBP, CRK, CROT, CRTAC1, CRYBB1, CRYZ, CSK, CTSA, CTSS, CTSZ,
CXCL1, CXCL2, CXCL3, CYB5D2, DAPP1, DCN, DDX19B, DEF6, DEFB1, DKK3, DLD, DLK1, DNAJC10, DNAJC17, DOK2, DPP7, DPT, DSC2, ECH1, ECI1, ECI2, ECM1, EFEMP1, EFNA4, EFNB2,
EGFLAM, EMILIN3, ENG, ENGASE, ENO2, ENO3, ENPEP, ENPP5, ENTPD1, ENTPD5, ENTPD6, EPHA10, EPHA2, EPHB1, EPHB2, ERAP1, ERBB3, ESAM, EVL, F11, F13B, F2, F7, FAHD1, FAM20B,
FAM3D, FBP1, FCER2, FCGR3A, FCGR3B, FCN1, FCN2, FCRL1, FCRL2, FCRLB, FGF2, FGF7, FGG, FJX1, FLII, FLT4, FN1, FOLR2, FOLR3, FRZB, GABARAPL2, GALNT16, GAS1, GAS6, GBP1,
GBP2, GBP3, GCA, GCLM, GDI2, GGH, GLCE, GLRX2, GNPNAT1, GNPTG, GP6, GPC5, GPNMB, GPT, GREM2, GSTA1, GSTA2, GSTA3, GSTA5, GSTM3, GSTM4, GSTO1, GUK1, HAPLN4, HEBP1,
HINT1, HK2, HK3, HRG, HS3ST3B1, HTATIP2, HTRA1, HYAL1, ICAM1, ICOSLG, IDUA, IFNAR1, IFNLR1, IGF1R, IGFALS, IGFBP3, IGFBP7, IGLL1, IGLL5, IL11RA, IL16, IL17RA, IL18R1, IL1R1, IL1RN,
IL20RA, IL6R, IL7R, INHBB, INHBC, INPP5B, IRAG1, ISG15, ISLR2, ITIH1, ITIH5, JAG1, JAM3, JUND, KDR, KIR2DL1, KIR2DL2, KIR2DL3, KIR2DL4, KIR2DL5A, KIR2DL5B, KIR2DP1, KIR2DS1, KIR2DS2, KIR2DS3,
KIR2DS4, KIR2DS5, KIR3DL1, KIR3DL2, KIR3DL3, KIR3DP1, KIR3DS1, KLK10, KLK11, KLK13, KLK15, KLK8, KNG1, LAMC2, LANCL1, LARGE1, LBP, LEFTY2, LEPR, LGALS2, LGALS9, LGALS9B, LGALS9C, LGALSL, LILRA1,
LILRA2, LILRA3, LILRA4, LILRA5, LILRA6, LILRB1, LILRB2, LILRB5, LINGO1, LMAN2, LRIG1, LRRC32, LRRC4C, LTA4H, LTBP4, LYN, MANBA, MANEA, MANSC4, MAPK3, MASP1, MATN3, MAX, MDGA1, MDGA2,
MESD, MET, METTL24, MFAP4, MFRP, MGAT4C, MICA, MICB, MICOS10-NBL1, MMP1, MMP10, MMP8, MPO, MRC1, MSR1, MST1, MST1L, MUC16, MX1, MX2, MYOC, NAAA, NAGK, NAGPA, NAP1L4,
NAXE, NBL1, NCF1, NCF1B, NCF1C, NCR3, NDST1, NEGR1, NEK7, NELL1, NEO1, NFASC, NID2, NLGN1, NOG, NPNT, NPTX1, NQO1, NRP2, NTN4, NTRK2, NTRK3, NUCB1, NUDT9, OGN,
OLA1, OVCA2, P4HB, PAM, PARK7, PCDH10, PCOLCE, PCSK7, PCYOX1, PDCD5, PDCD6IP, PDE5A, PEAR1, PF4, PF4V1, PGLS, PGP, PILRB, PIP4K2A, PLA2G2A, PLA2R1, PLAU, PLCG1, PLCG2, PLG,
PLTP, PLXNB2, PLXND1, PMM2, PNP, POGLUT3, POMGNT2, PPCS, PPIC, PPID, PPIE, PPME1, PRDX1, PRDX6, PREP, PRKCB, PROC, PROK2, PRSS1, PRSS2, PRSS3, PRSS3P2, PRSS57, PRXL2A, PSAP,
PSMB4, PTGFRN, PTK7, PTN, PTPRJ, PYGL, QPCT, RAB21, RAB6B, RAC1, RBM17, RECQL, REG3G, RHOC, RIDA, RNASE2, RNASE3, RNASE6, RNASET2, RSPO1, RSPO3, RTN4R, S100A14, S100A16, S100A7,
S100A7A, S100A7P3, SAA1, SAA2, SAR1A, SBDS, SCARA5, SCARF1, SCARF2, SELENOW, SELL, SEMA3C, SEMA3G, SEMA4A, SEMA6B, SERPINA1, SERPINA12, SERPINA5, SERPINB13, SERPINB5, SERPINE1, SERPINE2, SERPINF1, SERPINF2, SERPING1,
SERPINH1, SEZ6L, SFRP1, SFTPD, SH3BGRL3, SHANK3, SHH, SHMT1, SIGLEC14, SIGLEC15, SIGLEC5, SIGLEC6, SIRPA, SLAMF7, SLIT2, SMAP1, SMPDL3A, SNUPN, SNX1, SOD3, SPARCL1, SPINK1, SPINK7, SPINT1, SPINT3,
SPON2, SRL, ST3GAL1, ST6GALNAC6, ST8SIA6, STAT1, STAT3, STMN1, STX7, SVEP1, SWAP70, TAGLN2, TAPBP, TARS1, TAX1BP3, TBCB, TCN2, TESC, TFF2, TFPI, TFPI2, THBS2, THBS4, THSD1, TIMP3,
TIMP4, TMEM132B, TMEM190, TNFRSF17, TNFRSF1A, TNFRSF1B, TNFSF12, TNFSF12-TNFSF13, TNFSF14, TNXA, TNXB, TPI1, TPSAB1, TPSB2, TPST2, TREM1, TREM2, TXNDC12, TXNDC15, TXNDC5, TYMP, UCMA, UGDH, ULBP1, ULBP2,
ULBP3, UNC45A, UNC5C, UNC5D, UPP1, VEGFC, VSIR, VWA1, WARS1, WFDC1, WFIKKN2, XPNPEP1, XXYLT1, YWHAZ, ZFAND1

Gene set: PMC9646482-mmc7.xlsx-ST7B MR-EA P-Unnamed 2 NR3C2
Study: PMC9646482
